Breast Fibrocystic Change, Proliferative Type
Homo sapiens, Enrichr library DisGeNET

Set type: genes associated with a disease
Resource: https://www.disgenet.org

Genes (14):
- ARHGEF5 (Rho guanine nucleotide exchange factor 5)
- BCL2 (BCL2 apoptosis regulator)
- EDIL3 (EGF like and discoidin domains 3)
- ERBB2 (erb-b2 receptor tyrosine kinase 2)
- ESR1 (estrogen receptor 1)
- FHIT (fragile histidine triad diadenosine triphosphatase)
- HAVCR1 (hepatitis A virus cellular receptor 1)
- KRT5 (keratin 5)
- PPP2R1A (protein phosphatase 2 scaffold subunit Aalpha)
- PTPRG (protein tyrosine phosphatase receptor type G)
- SULT1E1 (sulfotransferase family 1E member 1)
- TIMELESS (timeless circadian regulator)
- TP53 (tumor protein p53)
- TPI1 (triosephosphate isomerase 1)
